# enzyme-linked receptor protein signaling pathway

Organism: Xenopus tropicalis
Source: Gene Ontology annotations
Aspect: biological process
Further genes annotated only to more specific terms: 312
Evidence codes: IBA biological aspect of ancestor; IEA electronic annotation

The series of molecular signals initiated by an extracellular ligand binding to a receptor on the surface of the target cell, where the receptor possesses catalytic activity or is closely associated with an enzyme such as a protein kinase, and ending with the regulation of a downstream cellular process, e.g. transcription.

Genes annotated directly (1):
- axl (AXL receptor tyrosine kinase): acts upstream of or within, IEA

Genes annotated directly: involved in, IBA (6):
- cnksr2 (connector enhancer of kinase suppressor of Ras 2)
- cnksr4 (connector enhancer of kinase suppressor of Ras 4)
- cnksr1 (connector enhancer of kinase suppressor of Ras 1)
- cnksr3 (CNKSR family member 3)
- crkl (v-crk avian sarcoma virus CT10 oncogene homolog-like)
- crk (v-crk avian sarcoma virus CT10 oncogene homolog)

Identifier: GO:0007167
Synonyms: enzyme linked receptor protein signaling pathway; enzyme linked receptor protein signalling pathway
Parent terms: is a cell surface receptor signaling pathway
Child terms with annotated genes: receptor guanylyl cyclase signaling pathway (12); cell surface receptor protein tyrosine kinase signaling pathway (214); cell surface receptor protein serine/threonine kinase signaling pathway (88); leukemia inhibitory factor signaling pathway (1)
